Organism: Homo sapiens
Source: Harmonizome dataset Klijn et al., Nat. Biotechnol., 2015 Cell Line Gene Expression Profiles
Set type: cell line
Association: gene-cell line associations by differential expression of gene across cell lines
Measurement: gene expression by RNA-seq

High expression (1639):
MAGI2 LY6G5B INSIG1 TTF2 SNORD45B HARBI1 SNORD56 DUS2 CHEK1 RPUSD4 IL32 SDAD1 MIR186 SCARNA27 FAM114A2 MTRR LPXN PHF21A SNORD57 GNL3 CSNK2B CHRNA5 MIR548D1 MIR548AA1 KIAA1328
ANKRD12 PTCD2 SNORD50B STAT1 ZGRF1 PAXIP1 OTUB2 ZRANB2 PAXIP1-AS2 HSP90B3P MCM3 LACC1 CEP83-DT LOC100130428 NBPF11 TEFM CTC1 SNORD52 ZNF233 TMCO6 ZNF235 RNPC3 LOC100129104 API5 BTN2A2
IK SNORD51 NELFE DHFR2 LOC100506379 TMED10P1 CSPP1 SKIC2 TCEANC2 FBXW4P1 BIRC3 DDX28 BTN2A3P YTHDC2 SLC7A6 SNORD6 SNORD19B THAP1 RAB28 NDC80 KIF15 SLC38A9 MIR3934 STAT4 PHF20L1
HYCC2 ARHGAP10 LOC100506746 CENPE NMT1 SNORD50A ASB14 ANKRD27 FMNL1 SNORD58C ESCO1 AP4B1-AS1 TNFAIP3 XRCC2 CENPQ SNORD48 INTS8 LOC100506458 PTDSS1 FAS PRDM10-DT SNORD5 MIB1 NEAT1 CYRIB
TKTL1 RASSF5 SNORD81 SNORD17 SNORD69 SNORA51 ETFDH LY6G5C PDE7A SKA1 MBNL1 SLC25A20 RGL1 POLR1HASP PPP1R21 CCZ1B LOC401320 SPCS2 OXCT1 SNORD78 CEP83 SPCS2P4 RBFA TNFRSF1B AP4B1
MDC1 PINX1 TMEM186 SNORD75 SMG1P7 ARMC1 EBLN2 TIMM21 MIR1304 BTN3A2 SLC7A6OS SYNCRIP SNORD28 ZNF222 TMX3 MSTO2P STX18-AS1 PRPF38B ZNF34 PAAF1 MRPS14 CWF19L2 MIR590 ZNF573 SNORD38A
RSL1D1 RFX5 RAF1 SRPRA IRF2 PALB2 NBPF10 SRP72 SNORD73A WDR7 SCLT1 ICE1 MSTO1 LOC100506544 LOC100506473 ANKRD46 FAM184B AMPD1 NBPF12 GRSF1 HMGN5 NKAPD1 SNORA44 AFF1 SNORD54
RUMY2 ABCF2 RUMY1 TGS1 INTS12 NEU1 RNF214 PPP2R1B ACAD8 LINC01347 LSM11 UMAD1 CLIC2 CEP162 SNORD31 ZNF252P-AS1 RBM12B-AS1 SNORD99 SNORA61 PARD6G-AS1 SDCBP2-AS1 IMPDH2 EZH1 SNORD30 SNORA40
METTL16 RNMT ST3GAL1 PRPF3 SNORD45A ZNF830 TATDN2 TMCC3 DEPP1 UBR5 NCAPD3 SNORD84 LOC100147773 PUS3 CNDP2 SNORD35B EIF3CL MBD1 ZNF519 LOC100506804 ARL6IP5 SAMD9L SNORD22 IGIP NBPF8
MIR4517 ANKRD19P DENND2C SMAD1 SASS6 ANKRD23 SS18L2 DFFB SNORD110 CYB5R5 AMY2B PLK4 CKAP5 PTGR3 MIR1248 SNORD87 EIF2B3 CCNE2 GLB1L2 RTCA-AS1 CDC42SE2 RFT1 HCG11 ARNT HMGN4
RBL2 SNORD77 SNORA26 WDR3 MIR4258 MIR641 HYCC1 DCAF1 IL17RB SLC10A7 SNORD20 TSEN2 LOC100506302 LOC728024 TTN ERCC8 TTC17 ZRANB2-AS1 JRK SCOC-AS1 SNORD27 ZNF267 POC5 ANKRD49 SPATA9
ENOSF1 GPHRA ELL2 ALKBH3 SUB1 ARHGEF12 SIKE1 HNRNPA2B1 SNORD88C JMY LOC100505870 MSRA FASTKD3 HNRNPLL SVIP SNORA1 PRRC2C NARF-IT1 FANCD2 EIF4ENIF1 RUNX2 SNORD38B RGS9BP AFMID CENPT
MAT2B ITGB7 PYGO2 PABPC3 NGLY1 BLMH GANC HIPK1 HINFP SNORA71B DECR1 STT3A ANAPC4 SNORD14E UBE2V2 BRCA1 ATAD5 TLCD5 UQCRHL MCTS2 CDK11B SLC35A4 SAP30 FDXACB1 MRE11
CEP57 ATP5F1A SLC35E2A LCT SNORD1A ITGAL BTN3A1 ZNF484 RORA SNORD58A DXO HARS2 SNORD103A FIRRM CDYL SNORD46 ZNF346 SLC25A53 ZNF76 NBPF14 PPIL1 ZNF624 MTMR10 STRIP1 NPIPA2
HROB ZNF441 MRPS18C CHRNE LRRCC1 RBIS PRKDC TCN2 SNORA4 PIGN ZBTB37 OTUD6B-AS1 THUMPD3-AS1 VIRMA SNX16 LIMD1-AS1 CHCHD7 LRRC69 LOC645405 SNORA16A CHSY1 HELQ C18ORF21 ELP2 MTO1
IBTK LSM6 NDUFV2 RUFY3 RBM5 OMA1 MRPL45 ACAT1 CBX3P2 PEX2 SNORA18 NEU3 USP16 POLR1F SRPK1 LIMD1 MIR877 GON4L XPO5 MAN1A1 TENT4B SNORA75 SSR1 COPS5 PRMT9
SNORD94 UBAP2L OXSM TMEM126A MIR761 L3MBTL2 CEP350 PITPNB MSH5 GTF2B ZNF383 POMK TMEM258 NRAS TUT7 DDX41 THOC1 SPAG17 FBXO43 SNORD14C HAUS3 SELENOS HIVEP1 TRMT13 UBE3D
RBM5-AS1 FANCD2OS LOC100507306 RTTN GALK2 METTL18 SNORA8 ZNF284 LOC100506127 SNORA55 LOC644961 RCBTB2 S100PBP RNF19A VPS13B LPIN1 RRN3P3 RPS10P7 SNU13 SNORA50A ASTE1 HOOK3 NFRKB RAB8A SENP7
TYW3 ZNF354B ZNF227 DCAF13P3 UTP3 RUMY4 SMARCA2 SLC39A8 BUB1 MRPS25 ALG6 ABCE1 AUH DCAF13 TMC2 AGK TOP1MT ZMYM6 PMVK SMAP2 TOPBP1 CUL1 DNAJC21 MPI DDX19A
YTHDC1 BCAS2 DDX20 TENT5C LOC100506639 NLRP1 OXR1 SEMA3F-AS1 SLC37A4 SNORD26 SCARNA16 CCT6B LRRIQ3 GPATCH1 PSMA2 IKZF5 E2F2 LOC389247 MED7 SNORA41 PMS2P5 LOC100131564 NSUN4 TMT1A SNORA21
LSM2 SCYL3 PIM2 THYN1 SNORD14D TCAF2 SNORD67 NFKB1 ELAC1 NFIL3 MAN2A1 ARPC2 NPL CRYGS GPATCH4 DAP3 PMS2CL POM121 EMC3-AS1 PRPF38A ZNF571 LMBRD2 SLC2A11 C4B_2 PLD6
FLVCR1-DT CIMIP7 TTC33 DCLRE1B PPIE CCDC66 HSP90AB3P MIR93 LOC338667 IFI27L1 CTSO CXXC1 IFNAR2 LOC730101 DPAGT1 PIAS2 PNRC2 DBF4 RASSF4 RIOK2 MIR7-1 ZNF619 VPS11 SNORD76 CNTNAP1
FOXO3 BMI1 POLD3 CNBD2 FBXO48 MSH5-SAPCD1 GINS4 TMEM64 SNORA81 ZNF527 UIMC1 ATPSCKMT DPY19L1 ZNF799 GSPT1 UBA6-DT CCDC163 ZNF461 MCM3AP-AS1 TAS2R68P BUD13 APC LOC100505620 NOP56 LIG3
C4B SNORA20 CTAGE7P MRPS18B C4A GTF2IRD2P1 DDX10 DLEU2L DNAJC1 GMEB1 BOD1L1 ZNF7 LARP7 LINC00265 CDK11A MECR CTRL SNORD63 SLC25A46 SNORA9 CEP295 ASXL2 HESX1 ANP32CP NFXL1
AGGF1 ZNF17 COMMD3-BMI1 DERL3 SETDB1 ORC1 TMEM42 DHX15 LARS1 PSMB6 POLQ NDRG1 EMSY AFG2A LY75-CD302 RPS6KB1 THAP2 ERAP1 MTDH PSMD6-AS2 IQGAP2 EDEM3 NCAPG2 DNAJC28 RHPN1-AS1
HSH2D TBCK GPAT2 CKMT2-AS1 HSP90B1 SLC16A1-AS1 MCM4 MCM8 APPL1 MIR106B TAF4B ZNF79 SNORD21 CEP44 CDC5L CEP104 GEN1 LRIG2 NAPA-AS1 BMS1P4 TMOD4 ZNF808 ATG4C TRIM52 WHR1
RAB37 ATAD2 ADAM22 RXRB PPIH NOMO2 CTHRC1 SNORD62B CGREF1 LHX4-AS1 CASP3 TIAM1 CEPT1 FAHD2CP COMMD3 PALS2 NPIPA3 YY1AP1 ZNF8 PAK1IP1 ME2 GFI1 GCDH MIR4453HG CHADL
BBS7 ZBTB38 RAD54L HSDL1 PFDN6 METTL4 SNORD47 FAM76B HNRNPA3P1 ZNF443 TYW2 MISFA LOC646762 CYLD LINC00471 USP4 MIRLET7D APOL2 PDIA6 MIR611 WASHC5 TPGS2 CHRNA3 SNRPD1 LOC286367
RASA4CP EPCIP-AS1 SNORD44 KIF22 RAPGEF6 PLAG1 SNORA5B PNP UBE2E1 FAM117A HIKESHI MBD2 C1orf74 ZNF765 EBAG9 PRP4K RBBP8 WBP11P1 TXNL1 APOBEC3C HERC2P10 ZNF141 ELAC2 LOC100505951 RAD21-AS1
ZSCAN9 KLRA1P ANKRD17 DENND4A NSMCE2 DESI1 NCAPG SMCO4 SNORD29 RFC1 ZNF691 PTGER4 PRDM1 NOTCH2NLA ZNF221 TYW1B TRAPPC8 ZNF18 SNORA6 RNF125 SEPSECS-DT MFSD8 FKBPL COX6C KLHL10
KLHL31 CPNE3 GGH TPP2 TACC1 ZNF132 ZKSCAN8 GLMN SNORD1C LOC440600 PDIA5 HLA-L CYB561D1 LOC100506282 CENPK CMSS1 HYOU1 SNORD4B SREK1IP1 CPQ SNORA53 AXDND1 SCAMP3 HIRIP3 CRLF3
SNORA60 PABPC1 MIR3655 LOC407835 SNORD80 ZNF225 SNORA63 TMEM218 RSBN1 NEK1 SNORD58B ERCC4 ARHGAP11B XRN1 PAXIP1-DT TMEM126B HSD17B7 FECH SNORA32 AASDHPPT APOL3 RPS15AP10 NICN1 RASGRP4 NDUFAF1
HCG18 MIR1254-1 PURA MSANTD4 CENPC LSMEM2 CFAP68 DHX33 LYRM7 BSX CNOT1 OGFRP1 USP21 USO1 GYG1 LCORL E2F8 SNORD101 HDHD2 GOLGA8A SLC35F2 GOLGA8B BMP6 LOC286190 DPY19L2P3
LEKR1 ZNF559 MRPL2 ILF3-DT POLR1H C18orf54 ABHD16A BTN3A3 SMC6 UCHL5 PTEN ITGB3BP ADORA2A-AS1 CFL1P1 CPAP KLLN C8orf33 ZNF16 LOC100507002 NPIPB3 NNT SRP54-AS1 DGKE EME1 SLIT1
MTREX MTERF3 ATP8B2 LOC400927 SNX31 TIFA SNORD35A SLC25A32 EXOSC10 HADHA FAF1 PMS2P2 CCDC134 OTULIN RPL7 RGL4 SNORD2 RCHY1 ZNF207 CLK4 POLR3GL NPAT CDON MINDY1 HMGB2
LDAH ZNF37A HNRNPL NIPBL LOC257396 SNORA24 DCPS CDC45 ESR2 FKBP5 TAF12 NARS1 TRAF3IP3 CEP192 CNNM3-DT MMUT AKAP10 CLINT1 MACROD2 ABHD3 LOC100506538 CWC25 TAS2R14 FP6628 RAD51-AS1
GOLPH3 NPIPB4 SNORD65 ENO1 SYCP3 ALG9 NIPSNAP3B UQCRB JAZF1 POLI MIR1291 ZKSCAN3 PHF7 TRMT10B ABHD18 TADA1 MYC LOC100132356 CLASP2 SAPCD1 LOC148413 PIPSL JAK3 CCDC174 TOMM6
TBC1D31 EFCAB7 SUZ12 TOR3A EWSR1 CCNI2 TRIB1 ALG3 LYAR C17orf107 ZNF417 PHF3 CWC27 LOC100506325 POLG2 GLCCI1 CCDC81 SNORA13 RAP1A LOC100288798 MT-CO1 ZNF613 ZNF234 RIOX2 SNX18
TTK POLR2K ZNF550 RAD18 SNORD49A CCNL1 DONSON STARD9 ZNF614 LRRC37A4P TIGD2 APOL1 DCAF8 LOC100506486 SLC29A1 FNDC8 CSDE1 RTCB SNIP1 ZNF407-AS1 NOMO1 ZNF529 INTS6-AS1 LOC100510710 DUSP5
CASP8 ALG8 IFI30 SREK1 UBE4A SNORD79 BLOC1S5-TXNDC5 EDC4 CTBS UBA5 SULT1A3 SIRAL1 SCNM1 SEC31B TXNDC5 METTL14 CNOT6L PUM2 SNORD86 ZNF649 TAF2 NOL10 LTN1 ZNF223 MGC15705
ZNF585A TECTA ANKRD37 SNORD42A CRYBB2P1 LOC100507554 PLPBP TARS2 LOC100270804 NUP42 ANAPC10 TNFAIP8L2-SCNM1 ZNF397 ZNF473 RWDD2B ATXN7 C17orf100 PAICS ZNF324B USP28 LOC100288637 RPL23AP64 ZBTB49 ENTPD1-AS1 TRIT1
LOC729088 LOC100505932 EXOG TAS2R20 ATRIP NUP153 DYM RSPO1 RPL37 ULK4 DNAJC7 CENPU LINC01061 FAM241A SNORD74 NRDC INAFM2 TSLIG1 PET100 E2F5 SNORD15B GFM2 TIRAP SIK3 JADE1
UAP1 G3BP2 RFC4 SRP19 TRIM72 MSANTD2 ZNF671 TYMS BCL2 UBA3 GORAB TIGD4 WDR36 OTUD6B KHDC4 CEP76 CLPTM1L SNORA5A ZNF567 ZNF681 CCDC191 INTS4 ZC2HC1A RNF122 PGBD4
OSTC SLC9B2 GBA1LP MBTPS1 SNHG20 MAN1A2 HP1BP3 ZNF250 DENND3 FZD6 LSM5 POLR3C LOC100287497 DCP1A SNORD18C WASH7P KMT2C SRSF11 CCT6A2P SNORD42B LOC100507250 PIGK TRAIP SETD6 LOC100507599
BCL2L11 STXBP3 KRABD5 TTC28-AS1 SMARCAD1 FAM111B APOBEC3A UQCRBP1 RBM33 RAD54B KHDRBS3 CASP10 SNORD4A PSMA5 COLGALT2 LOC341056 CSNK2A3 KBTBD8 WHRN CUTC EYS CLIC1 LOC100129917 ZKSCAN8P1 ROCK1
ZNF623 ZNF587 SNORA17A TBCCD1 ATM MMACHC LOC728323 GTF2H2C_2 ATG3 ZNF37BP PTPN2 LOC100506023 ZNF589 RNF32 CDK14 ZNF841 CIP2A SQLE NME6 RFTN1 LACTB2 GLT8D1 LOC642441 IRF5 RPL23P8
GFM1 NMRK1 ASH1L-AS1 EFR3A PBXIP1 ARRB2 ATG13 SNORD12B INCA1 SMIM11 DCK BACH2 CDC25A FNTA LOC283922 HSD17B8 ADA DDHD2 ADORA2A RPAP2 MIR17HG PSMB8-AS1 ABCC10 SERPINB9 ZNF35
SEPSECS SUPT3H STAG3L3 CEP128 MND1 ATP6V1C2 ASAH2B ZMAT2 INTS13 LOC100507419 COIL POLR3G NR1I3 USP2-AS1 CCDC82 EIF2AK1 VDAC3 AASDH GUF1 ABCF1 AIMP1 NOAZFP COLQ RAD51D PHTF1
NSUN5P1 SNORA70 SNORD19 FARSB DPF2 GJA9 ISCU UQCRH ZZEF1 GTF2H2 U2AF1L4 ZNF773 POLR2B ZKSCAN4 TRIM33 UBE2J1 PPM1K POLR1C GNL2 C21orf91-OT1 SPTY2D1 ZNF230 ALKBH8 ZSCAN26 CHD7
NUDT3 KRTCAP2 CTSS AMBRA1 LOC100128361 NPRL2 ZNF121 EPOP SNORD12 LMAN1 MEX3C NKTR CD74 CAMKMT CYFIP2 POLB VPS72 IRAK1BP1 NR3C2 ANKRD26 SNORD59A ZNF783 USP42 OSTF1 RPA3
PLPP5 RABGGTB FARS2 HSD17B12 ZNF530 PPWD1 GSTCD IKBKB ENTPD3-AS1 STK4 SNORA25 RPA1 TTYH1 KTN1-AS1 IL10RB-DT CLDND1 CEP57L1 ZFP90 HOMER1 RPL19P12 ANKZF1 RPL23A ZNF615 ZNF202 MIR4426
MORC2-AS1 SNORA72 FAM216A ZPR1 MIR3653 UBR2 GPATCH8 NFE2L3 TSACC STAU2 TTC13 KCTD20 ALDOC SELENOK CTCF DCAF4L1 GABPB2 ALG5 SPATA24 MIR3153 LOC100288069 DDB1 CYTH1 RAD54L2 U2SURP
BDP1 PIP4K2A FCGBP LOC100133315 MARCHF6 SSRP1 ZNF169 USP49 ZNF101 GEMIN5 PA2G4P4 BMP2K LRRFIP1 CCDC15 GAR1 RAD17 EIF2B5 ZFAND1 ADCY10P1 GATB SLC15A4 VARS1 SNORA73A SNORA73B ANKRD13C-DT
NAAA SNORD14B USF1 MIR1244-1 GRK6 SENP6 IQCC COL4A3 DSCC1 UTP6 MYSM1 GTSE1-DT PPIG C1orf162 FOXN2 GMFG RIOK3 LRRC39 LRP5L PRIM1 RSBN1L RGS16 ITSN2 ARHGAP30 ATPAF1
ATR EIF3D FBXO16 FNBP4 TPR LOC441242 GGA2 EIF3E GSTM2 SNORA2C REST SNORD125 PCMTD1 KMT2A SPCS3 CMTR1 ETV3L LOC100506634 PNLDC1 OCLM RPUSD3 HVCN1 SRCAP FAM185A FIP1L1
SCARNA9 FRG1 LIN54 IER3IP1 ABCA11P DDI2 SLC35E2B ANKRD34A HAUS1 SWT1 FBL CNOT10 MBNL1-AS1 TAF11 DPH6 E2F3 N4BP2L2-IT2 GPRASP1 SMG1P3 UBIAD1 SUZ12P1 VN1R1 RLF RPL23AP7 SLTM
CFAP97 IMPACT PDP2 RIDA LARP1B TMF1 SLC38A5 LINC00987 TTN-AS1 KARS1 TRIM65 MAP3K14-AS1 TRMT44 LINC01311 PPARGC1B GRPEL1 ZSCAN12 AIRIM PTGDR2 LOC644794 MED12 SNORD16 ZNF700 ACRV1 ZNF480
HSPA13 SIMC1 ATG2B OXNAD1 SNORA65 RAB24 C8orf44 TOP1P1 SRR ZNF852 COX10 AVEN LOC100507460 MIR922 RPL23AP53 GTF2I IMPA1 CHDH ANGEL1 CYC1 CFAP44 STAG3L2 LINC01126 SLC35D4 GPBP1L1
ZBTB35 UMPS PDS5A EIF4A2 CATSPERD ASPHD2 TOMM40L PABIR1 CHN2 TSSK4 SNORA71E ODC1 EEF1E1 ANP32A-IT1 LOC554206 ATF6 WNT10B GIN1 LOC728743 WDR48 ZNF224 TMA16 SERHL2 GALM RBM22
IZUMO4 PMS2 EID2B LOC284009 ZNF726 MRPL32 NDUFB9 DGKH NXF1 DEPDC5 THAP9 GID4 NBN NR2C2 BMP8B NBAS RMDN1 PPIP5K2 KIF2A TAF15 SLX1A-SULT1A3 SEC22A SNORA62 PAXBP1-AS1 MOB3A
DDN RASA4B RNF139 SMCHD1 MIR4691 TMPPE RMI2 ZSCAN16 HMGXB4 RNF5 PHF14 UTP15 AMPD3 ZNF343 FBXO9 LOC730257 PRUNE1 NOLC1 LOC100506562 MIR25 MCEE SKIC3 TRIM69 UTP4 CDK6
CDKN2C TAP2 RAD21 WDCP GTPBP1 RNASEL CDK5RAP3 KAT6A LYSMD3 SIAH2 DEDD UFSP2 SNORA48 LOC256880 RAD1 PARS2 POLA2 NFATC2IP EEF1E1-BLOC1S5 LOC401052 NARF ZNF217 PRORSD1P CASC3 SNORD98
POPDC2 SNORA56 ADAR CDK5RAP1 VOPP1 IL6ST GGA3 ZNF181 PIGM RRM2 TMEM68 POLH ZW10 ZCCHC4 PSMC3IP ABCA5 SLC30A3 PRG4 CUL5 C21orf91 ANP32E MIR423 NUP155 SH2D2A NDUFAF2
LUC7L3 ING2 ZBTB25 HMGN3 BUD23 LOC727896 UTP23 PPAT THAP6 C6orf136 CCDC167 CWC15 RAB30-DT USP14 ARID5A ARHGAP19-SLIT1 POP1 SDHD RNF138P1 CCT3 VPS13D SPEN NOL8 NSMAF ZNF226
TOP3A CASP6 GNPDA2 LINC00652 C22orf46P LARP1 YBX3P1 RASA4 TADA2A GOLPH3L EXOSC7 GK CLDN20 SNORA33 DDX19B FOXD2-AS1 NSD3 CPSF7 LINC00957 RMC1 AKAP8L DIPK2A ZSCAN22 ATP10D PCF11
SRSF10 UBA2 KLHL8 TUBGCP5 NUDCD1 TRAPPC2B USP36 N4BP2L1 MIR570 ITM2C KDM8 LOC286437 KLHL28 RP9

Set: JJN-3
cell line derived from haematopoietic_and_lymphoid_tissue (Cancer Cell Line Encyclopedia)
